Organism: Homo sapiens
Source: Harmonizome dataset Pathway Commons Protein-Protein Interactions
Set type: interacting protein
Association: protein-protein associations from low-throughput or high-throughput protein-protein interaction data
Measurement: association by data aggregation

Genes (40):
PCOLCE, PLAT, SERPINA10, SERPINB6, FURIN, CACNA2D2, UBC, PRKAB1, SLC24A4, SLC24A3, GNAI2, TFPI, SLC8A2, SLC24A5, H1-2, F2, SLC24A2, HNF4A, MGST3, F3, CACNA1C, SLC8A1, SERPINB8, SLC8A3, F7,
APOH, SERPINA5, CACNB3, SLC24A1, CACNA1D, PROS1, GNAI1, PROC, F9, GAD2, GGCX, CACNB2, F5, PLG, F8

Set: F10
coagulation factor X. This gene encodes the vitamin K-dependent coagulation factor X of the blood coagulation cascade. This factor undergoes multiple processing steps before its preproprotein is converted to a mature two-chain form by the excision of the tripeptide RKR. Two chains of the factor are held together by 1 or more disulfide bonds; the light chain contains 2 EGF-like domains, while the heavy chain contains the catalytic domain which is structurally homologous to those of the other hemostatic serine proteases. The mature factor is activated by the cleavage of the activation peptide by factor IXa (in the intrisic pathway), or by factor VIIa (in the extrinsic pathway). The activated factor then converts prothrombin to thrombin in the presence of factor Va, Ca+2, and phospholipid during blood clotting. Mutations of this gene result in factor X deficiency, a hemorrhagic condition of variable severity. [provided by RefSeq, Jul 2008] (NCBI Entrez Gene Database, 2159)
Link: http://www.ncbi.nlm.nih.gov/gene/2159
